Organism: Xenopus tropicalis
Source: Alliance of Genome Resources disease annotations
Evidence codes: IEA electronic annotation

Associated genes (1):
- tk2 (thymidine kinase 2, mitochondrial): implicated via orthology, IEA based on TK2 (Hsa), Tk2 (Mmu)

Disease: mitochondrial DNA depletion syndrome 2
A mitochondrial DNA depletion syndrome that is characterized by childhood onset of muscle weakness associated with depletion of mtDNA in skeletal muscle, and has material basis in autosomal recessive inheritance of homozygous or compound heterozygous mutation in the mitochondrial thymidine kinase gene on chromosome 16q21.
Identifier: DOID:0080120
Synonyms: mitochondrial DNA depletion myopathy, TK2-related; mitochondrial DNA depletion syndrome 2 (myopathic type); MTDPS2; TK2-related mitochondrial DNA depletion syndrome, myopathic form
Parent terms: is a autosomal recessive disease; is a Mitochondrial DNA Depletion Syndrome, Myopathic Form
